Organism: Homo sapiens
Source: miEAA, NPInter mature

microRNAs (15):
hsa-miR-105-3p, hsa-miR-139-3p, hsa-miR-1915-3p, hsa-miR-2276-3p, hsa-miR-302a-3p, hsa-miR-302d-3p, hsa-miR-3160-3p, hsa-miR-3176, hsa-miR-373-3p, hsa-miR-485-3p, hsa-miR-498-5p, hsa-miR-520c-3p, hsa-miR-548v, hsa-miR-598-3p, hsa-miR-93-3p

microRNA set: RBM23
